Organism: Homo sapiens
Source: miEAA, NPInter mature

microRNAs (100):
hsa-miR-122-3p, hsa-miR-1253, hsa-miR-1290, hsa-miR-130b-3p, hsa-miR-1323, hsa-miR-138-1-3p, hsa-miR-155-3p, hsa-miR-190a-5p, hsa-miR-190b-5p, hsa-miR-191-3p, hsa-miR-19a-3p, hsa-miR-19b-1-5p, hsa-miR-205-3p, hsa-miR-2053, hsa-miR-2110, hsa-miR-2113, hsa-miR-2116-3p, hsa-miR-217-5p, hsa-miR-22-3p, hsa-miR-25-3p, hsa-miR-26b-3p, hsa-miR-29a-3p, hsa-miR-29b-2-5p, hsa-miR-29c-3p, hsa-miR-302b-3p,
hsa-miR-302d-3p, hsa-miR-30b-3p, hsa-miR-3143, hsa-miR-3144-3p, hsa-miR-3145-3p, hsa-miR-3148, hsa-miR-3150a-3p, hsa-miR-3153, hsa-miR-3156-5p, hsa-miR-3163, hsa-miR-3182, hsa-miR-32-3p, hsa-miR-323a-3p, hsa-miR-329-3p, hsa-miR-331-3p, hsa-miR-338-3p, hsa-miR-33a-3p, hsa-miR-362-3p, hsa-miR-363-3p, hsa-miR-365a-3p, hsa-miR-367-3p, hsa-miR-371a-3p, hsa-miR-380-3p, hsa-miR-409-3p, hsa-miR-4260,
hsa-miR-4271, hsa-miR-4273, hsa-miR-4282, hsa-miR-4458, hsa-miR-4500, hsa-miR-450b-3p, hsa-miR-483-3p, hsa-miR-485-3p, hsa-miR-495-3p, hsa-miR-499a-3p, hsa-miR-500a-3p, hsa-miR-500b-5p, hsa-miR-501-3p, hsa-miR-502-3p, hsa-miR-513a-3p, hsa-miR-517-5p, hsa-miR-518a-3p, hsa-miR-520g-3p, hsa-miR-520h, hsa-miR-527, hsa-miR-532-3p, hsa-miR-548c-3p, hsa-miR-548l, hsa-miR-548n, hsa-miR-548o-3p,
hsa-miR-548u, hsa-miR-551b-3p, hsa-miR-561-3p, hsa-miR-567, hsa-miR-569, hsa-miR-570-3p, hsa-miR-579-3p, hsa-miR-581, hsa-miR-590-3p, hsa-miR-593-3p, hsa-miR-599, hsa-miR-606, hsa-miR-629-3p, hsa-miR-653-5p, hsa-miR-664a-3p, hsa-miR-7-2-3p, hsa-miR-744-3p, hsa-miR-767-3p, hsa-miR-873-5p, hsa-miR-877-3p, hsa-miR-92a-1-5p, hsa-miR-92b-3p, hsa-miR-944, hsa-miR-95-3p, hsa-miR-98-5p

microRNA set: ELOVL4
